Curated Gene Ontology annotations of one organism
Evidence codes: ISS sequence or structural similarity

mitochondrial nucleoid (cellular component, GO:0042645)
- Q1L7I8 (Twinkle mtDNA helicase): located in, ISS

mitochondrial DNA replication (biological process, GO:0006264)
- Q1L7I8: involved in, ISS

5'-3' DNA helicase activity (molecular function, GO:0043139)
- Q1L7I8: enables, ISS

single-stranded DNA binding (molecular function, GO:0003697)
- Q1L7I8: enables, ISS

Organism: Vermamoeba vermiformis
